# Thickened ears

Organism: Homo sapiens
Source: Human Phenotype Ontology gene annotations

Increased thickness of the external ear.

Genes with this phenotype in their diseases (11):
- ABCC8 (ATP binding cassette subfamily C member 8): DEND syndrome (ORPHA:79134, occasional)
- AFF4 (ALF transcription elongation factor 4): Cognitive impairment-coarse facies-heart defects-obesity-pulmonary involvement-short stature-skeletal dysplasia syndrome (ORPHA:444077, occasional)
- ALMS1 (ALMS1 centrosome and basal body associated protein): Alström syndrome (ORPHA:64, occasional)
- ATP6V1B2 (ATPase H+ transporting V1 subunit B2): Zimmermann-Laband syndrome (ORPHA:3473, frequent)
- KCNH1 (potassium voltage-gated channel subfamily H member 1): Zimmermann-Laband syndrome (ORPHA:3473, frequent)
- KCNJ11 (potassium inwardly rectifying channel subfamily J member 11): DEND syndrome (ORPHA:79134, occasional)
- KCNN3 (potassium calcium-activated channel subfamily N member 3): Zimmermann-Laband syndrome (ORPHA:3473, frequent)
- NARS2 (asparaginyl-tRNA synthetase 2, mitochondrial): DEND syndrome (ORPHA:79134, occasional)
- PIGY (phosphatidylinositol glycan anchor biosynthesis class Y): hyperphosphatasia with impaired intellectual development syndrome 6 (OMIM:616809, 1/2)
- PTCH1 (patched 1): Monosomy 9q22.3 syndrome (ORPHA:77301, frequent)
- TAF1 (TATA-box binding protein associated factor 1): intellectual developmental disorder, X-linked, syndromic 33 (OMIM:300966, 5/10)

Identifier: HP:0009894
Parent terms: is a Abnormal pinna morphology
